Organism: Gallus gallus
Source: miEAA, GO Annotations indirect mature

microRNAs (2):
gga-miR-199-5p gga-miR-23b-5p

microRNA set: spindle (GO:0005819)
